Organism: Homo sapiens
Source: TFLink, small- and large-scale evidence (part 2 of 5)

Targets, continued:
CTIF, CTLA4, CTNNA1, CTNNA2, CTNNA3, CTNNAL1, CTNNB1, CTNNBIP1, CTNNBL1, CTNND1, CTNND2, CTNS, CTPS1, CTPS2, CTR9, CTRB1, CTRB2, CTRC, CTSA, CTSB, CTSC, CTSD, CTSE, CTSF, CTSH,
CTSK, CTSL, CTSO, CTSS, CTSV, CTSW, CTSZ, CTTN, CTTNBP2, CTTNBP2NL, CTU1, CTU2, CTXN1, CTXN2, CTXN3, CUBN, CUEDC1, CUEDC2, CUL1, CUL2, CUL3, CUL4A, CUL4B, CUL5, CUL7,
CUL9, CUTA, CUTC, CUX1, CUX2, CUZD1, CWC15, CWC22, CWC25, CWC27, CWF19L1, CWF19L2, CWH43, CX3CL1, CX3CR1, CXADR, CXCL1, CXCL10, CXCL11, CXCL12, CXCL13, CXCL14, CXCL16, CXCL17, CXCL2,
CXCL3, CXCL5, CXCL6, CXCL8, CXCL9, CXCR1, CXCR2, CXCR3, CXCR4, CXCR5, CXCR6, CXorf38, CXorf58, CXorf66, CXXC1, CXXC4, CXXC5, CYB561, CYB561A3, CYB561D1, CYB561D2, CYB5A, CYB5B, CYB5D1, CYB5D2,
CYB5R1, CYB5R2, CYB5R3, CYB5R4, CYB5R5, CYBA, CYBB, CYBC1, CYBRD1, CYC1, CYCS, CYFIP1, CYFIP2, CYGB, CYLD, CYP11A1, CYP11B1, CYP17A1, CYP19A1, CYP1A1, CYP1A2, CYP1B1, CYP20A1, CYP24A1, CYP26A1,
CYP26B1, CYP26C1, CYP27A1, CYP27B1, CYP27C1, CYP2A13, CYP2A6, CYP2A7, CYP2B6, CYP2C18, CYP2C9, CYP2D6, CYP2D7, CYP2E1, CYP2F1, CYP2R1, CYP2S1, CYP2U1, CYP2W1, CYP39A1, CYP3A4, CYP3A43, CYP3A5, CYP3A7, CYP46A1,
CYP4A11, CYP4B1, CYP4F11, CYP4F12, CYP4F22, CYP4F3, CYP4F8, CYP4V2, CYP4X1, CYP4Z1, CYP51A1, CYP7A1, CYP7B1, CYP8B1, CYREN, CYRIA, CYRIB, CYS1, CYSLTR1, CYSLTR2, CYSRT1, CYSTM1, CYTH1, CYTH2, CYTH3,
CYTH4, CYTIP, CYTL1, CZIB, D2HGDH, DAAM1, DAAM2, DAB1, DAB2, DAB2IP, DACH1, DACH2, DACT1, DACT2, DACT3, DAD1, DAG1, DAGLA, DAGLB, DALRD3, DAND5, DAO, DAOA, DAP, DAP3,
DAPK1, DAPK2, DAPK3, DAPL1, DAPP1, DARS1, DARS2, DAW1, DAXX, DAZAP1, DAZAP2, DAZL, DBF4, DBF4B, DBH, DBI, DBN1, DBNDD1, DBNDD2, DBNL, DBP, DBR1, DBT, DBX1, DCAF1,
DCAF10, DCAF11, DCAF12, DCAF12L1, DCAF13, DCAF15, DCAF16, DCAF17, DCAF4, DCAF4L2, DCAF5, DCAF6, DCAF7, DCAF8, DCAKD, DCANP1, DCBLD1, DCBLD2, DCC, DCDC2, DCDC2B, DCDC2C, DCHS1, DCHS2, DCK,
DCLK1, DCLK2, DCLK3, DCLRE1A, DCLRE1B, DCLRE1C, DCN, DCP1A, DCP1B, DCP2, DCPH1, DCPS, DCST1, DCST2, DCSTAMP, DCTD, DCTN1, DCTN2, DCTN3, DCTN4, DCTN5, DCTN6, DCTPP1, DCUN1D1, DCUN1D2,
DCUN1D3, DCUN1D4, DCUN1D5, DCX, DCXR, DDA1, DDAH1, DDAH2, DDB1, DDB2, DDC, DDHD1, DDHD2, DDI1, DDI2, DDIAS, DDIT3, DDIT4, DDIT4L, DDN, DDO, DDOST, DDR1, DDR2, DDRGK1,
DDX1, DDX10, DDX11, DDX17, DDX18, DDX19A, DDX19B, DDX20, DDX21, DDX23, DDX24, DDX25, DDX27, DDX28, DDX31, DDX39A, DDX39B, DDX3X, DDX3Y, DDX4, DDX41, DDX42, DDX43, DDX46, DDX47,
DDX49, DDX5, DDX50, DDX51, DDX52, DDX54, DDX55, DDX56, DDX59, DDX6, DDX60, DDX60L, DEAF1, DECR1, DECR2, DEDD, DEDD2, DEF6, DEF8, DEFA4, DEFA5, DEFA6, DEFB114, DEFB115, DEFB116,
DEFB118, DEFB121, DEFB123, DEFB124, DEFB127, DEFB128, DEFB132, DEFB4A, DEGS1, DEGS2, DEK, DELE1, DELEC1, DEMA1, DENND10, DENND11, DENND1A, DENND1B, DENND1C, DENND2A, DENND2B, DENND2C, DENND2D, DENND3, DENND4A,
DENND4B, DENND4C, DENND5A, DENND5B, DENND6A, DENND6B, DENR, DEPDC1, DEPDC1B, DEPDC4, DEPDC5, DEPDC7, DEPP1, DEPTOR, DERA, DERL1, DERL2, DERL3, DERPC, DES, DESI1, DESI2, DET1, DEUP1, DEXI,
DFFA, DFFB, DGAT1, DGAT2, DGCR2, DGCR6L, DGCR8, DGKA, DGKB, DGKD, DGKE, DGKG, DGKH, DGKI, DGKQ, DGKZ, DGLUCY, DGUOK, DHCR24, DHCR7, DHDDS, DHDH, DHFR, DHFR2, DHODH,
DHPS, DHRS1, DHRS11, DHRS12, DHRS13, DHRS2, DHRS3, DHRS4, DHRS4L2, DHRS7, DHRS7B, DHRS7C, DHRS9, DHRSX, DHTKD1, DHX15, DHX16, DHX29, DHX30, DHX32, DHX33, DHX34, DHX35, DHX36, DHX37,
DHX38, DHX40, DHX57, DHX58, DHX8, DHX9, DIABLO, DIAPH1, DIAPH2, DIAPH3, DICER1, DIDO1, DIMT1, DIO1, DIO2, DIO3, DIP2A, DIP2B, DIP2C, DIP2C-AS1, DIPK1A, DIPK1B, DIPK2A, DIPK2B, DIRAS1,
DIRAS2, DIRAS3, DIS3, DIS3L, DIS3L2, DISC1, DISP1, DISP2, DISP3, DIXDC1, DKC1, DKFZp434P228, DKK1, DKK2, DKK3, DKKL1, DLAT, DLC1, DLD, DLEC1, DLEU1, DLEU7, DLG1, DLG2, DLG3,
DLG4, DLG5, DLGAP1, DLGAP2, DLGAP3, DLGAP4, DLGAP5, DLK1, DLK2, DLL1, DLL3, DLL4, DLST, DLX1, DLX2, DLX3, DLX4, DLX5, DLX6, DMAC2, DMAC2L, DMAP1, DMBT1, DMBX1, DMC1,
DMD, DMGDH, DMKN, DMPK, DMRT2, DMRTA1, DMRTA2, DMRTB1, DMRTC2, DMTF1, DMTN, DMWD, DMXL1, DMXL2, DNA2, DNAAF1, DNAAF10, DNAAF11, DNAAF19, DNAAF2, DNAAF3, DNAAF4, DNAAF5, DNAAF6, DNAAF8,
DNAAF9, DNAH1, DNAH10, DNAH11, DNAH12, DNAH14, DNAH17, DNAH2, DNAH3, DNAH5, DNAH6, DNAH7, DNAH8, DNAH9, DNAI1, DNAI2, DNAI3, DNAI4, DNAI7, DNAJA1, DNAJA2, DNAJA3, DNAJA4, DNAJB1, DNAJB11,
DNAJB12, DNAJB13, DNAJB14, DNAJB2, DNAJB4, DNAJB5, DNAJB6, DNAJB7, DNAJB8, DNAJB9, DNAJC1, DNAJC10, DNAJC11, DNAJC12, DNAJC13, DNAJC14, DNAJC16, DNAJC17, DNAJC18, DNAJC19, DNAJC2, DNAJC21, DNAJC24, DNAJC25, DNAJC25-GNG10,
DNAJC27, DNAJC28, DNAJC3, DNAJC30, DNAJC4, DNAJC5, DNAJC5B, DNAJC5G, DNAJC6, DNAJC7, DNAJC8, DNAJC9, DNAL1, DNAL4, DNALI1, DNASE1, DNASE1L1, DNASE1L2, DNASE1L3, DNASE2, DNASE2B, DND1, DNER, DNHD1, DNLZ,
DNM1, DNM1L, DNM2, DNM3, DNMBP, DNMT1, DNMT3A, DNMT3B, DNPEP, DNPH1, DNTT, DNTTIP1, DNTTIP2, DOC2A, DOC2B, DOCK1, DOCK10, DOCK11, DOCK2, DOCK3, DOCK4, DOCK5, DOCK6, DOCK7, DOCK8,
DOCK9, DOHH, DOK1, DOK2, DOK3, DOK4, DOK5, DOK6, DOK7, DOLK, DOLPP1, DONSON, DOP1A, DOP1B, DORIP1, DOT1L, DPAGT1, DPCD, DPEP1, DPEP2, DPF1, DPF2, DPF3, DPH1, DPH2,
DPH3, DPH5, DPH6, DPH7, DPM1, DPM2, DPM3, DPP3, DPP4, DPP6, DPP7, DPP8, DPP9, DPPA2, DPPA5, DPT, DPY19L1, DPY19L2, DPY19L3, DPY19L4, DPY30, DPYD, DPYS, DPYSL2, DPYSL3,
DPYSL4, DPYSL5, DQX1, DR1, DRAM1, DRAM2, DRAP1, DRC1, DRC10, DRC11, DRC11L, DRC12, DRC2, DRC3, DRC4, DRC5, DRC7, DRC8, DRC9, DRD1, DRD2, DRD4, DRG1, DRG2, DRGX,
DROSHA, DRP2, DSC1, DSC2, DSCAM, DSCAML1, DSCC1, DSCR4, DSCR8, DSE, DSEL, DSG2, DSG3, DSN1, DSP, DSPP, DST, DSTN, DSTYK, DTD1, DTD2, DTHD1, DTL, DTNA, DTNB,
DTNBP1, DTWD1, DTWD2, DTX1, DTX2, DTX3, DTX3L, DTX4, DTYMK, DUOX1, DUOXA1, DUS1L, DUS2, DUS3L, DUS4L, DUSP1, DUSP10, DUSP11, DUSP12, DUSP13B, DUSP14, DUSP15, DUSP16, DUSP18, DUSP19,
DUSP2, DUSP21, DUSP22, DUSP23, DUSP28, DUSP29, DUSP3, DUSP4, DUSP5, DUSP6, DUSP7, DUSP8, DUSP9, DUT, DUX4, DUXB, DVL1, DVL2, DVL3, DXO, DYDC1, DYDC2, DYM, DYNC1H1, DYNC1I1,
DYNC1I2, DYNC1LI1, DYNC1LI2, DYNC2H1, DYNC2I1, DYNC2I2, DYNC2LI1, DYNLL1, DYNLL2, DYNLRB1, DYNLRB2, DYNLT1, DYNLT2, DYNLT2B, DYNLT3, DYNLT4, DYNLT5, DYRK1A, DYRK1B, DYRK2, DYRK3, DYRK4, DYSF, DZANK1, DZIP1,
DZIP1L, DZIP3, E2F1, E2F2, E2F3, E2F4, E2F5, E2F6, E2F7, E2F8, E4F1, EAF1, EAF2, EAPP, EARS2, EBAG9, EBF1, EBF2, EBF3, EBF4, EBI3, EBLN1, EBNA1BP2, EBP, EBPL,
ECD, ECE1, ECE2, ECEL1, ECH1, ECHDC1, ECHDC2, ECHDC3, ECHS1, ECI1, ECI2, ECM1, ECM2, ECPAS, ECRG4, ECSCR, ECSIT, ECT2, EDA, EDA2R, EDAR, EDARADD, EDC3, EDC4, EDDM13,
EDDM3B, EDEM1, EDEM2, EDEM3, EDF1, EDIL3, EDN1, EDN2, EDN3, EDNRA, EDNRB, EDRF1, EEA1, EED, EEF1A1, EEF1A2, EEF1AKMT1, EEF1AKMT2, EEF1AKMT3, EEF1AKMT4, EEF1AKMT4-ECE2, EEF1B2, EEF1D, EEF1E1, EEF1E1-BLOC1S5,
EEF1G, EEF2, EEF2K, EEF2KMT, EEFSEC, EEIG1, EEIG2, EEPD1, EFCAB10, EFCAB11, EFCAB12, EFCAB13, EFCAB14, EFCAB3, EFCAB5, EFCAB6, EFCAB7, EFCAB8, EFCC1, EFEMP1, EFEMP2, EFHB, EFHC1, EFHC2, EFHD1,
EFHD2, EFL1, EFNA1, EFNA3, EFNA4, EFNA5, EFNB1, EFNB2, EFNB3, EFR3A, EFR3B, EFTUD2, EGF, EGFL7, EGFL8, EGFLAM, EGFR, EGLN1, EGLN2, EGLN3, EGR1, EGR2, EGR3, EGR4, EHBP1,
EHBP1L1, EHD1, EHD2, EHD3, EHD4, EHF, EHHADH, EHMT1, EHMT2, EI24, EID1, EID2, EID2B, EID3, EIF1, EIF1AD, EIF1AX, EIF1AY, EIF1B, EIF2A, EIF2AK1, EIF2AK2, EIF2AK3, EIF2AK4, EIF2B1,
EIF2B2, EIF2B3, EIF2B4, EIF2B5, EIF2D, EIF2S1, EIF2S2, EIF2S3, EIF2S3B, EIF3A, EIF3B, EIF3D, EIF3E, EIF3F, EIF3G, EIF3H, EIF3I, EIF3J, EIF3K, EIF3L, EIF3M, EIF4A1, EIF4A2, EIF4A3, EIF4B,
EIF4E, EIF4E1B, EIF4E2, EIF4E3, EIF4EBP1, EIF4EBP2, EIF4EBP3, EIF4ENIF1, EIF4G1, EIF4G2, EIF4G3, EIF4H, EIF5, EIF5A, EIF5A2, EIF5B, EIF6, EIPR1, ELAC1, ELAC2, ELANE, ELAPOR1, ELAPOR2, ELAVL1, ELAVL2,
ELAVL3, ELAVL4, ELF1, ELF2, ELF3, ELF4, ELF5, ELFN1, ELFN2, ELK1, ELK3, ELK4, ELL, ELL2, ELL3, ELMO1, ELMO2, ELMO3, ELMOD1, ELMOD2, ELMOD3, ELN, ELOA, ELOA2, ELOA3DP,
ELOB, ELOC, ELOF1, ELOVL1, ELOVL2, ELOVL3, ELOVL4, ELOVL5, ELOVL6, ELOVL7, ELP1, ELP2, ELP3, ELP4, ELP5, ELP6, ELSPBP1, EMB, EMC1, EMC10, EMC2, EMC3, EMC4, EMC6, EMC7,
EMC8, EMC9, EMCN, EMD, EME1, EME2, EMG1, EMID1, EMILIN1, EMILIN2, EMILIN3, EML1, EML2, EML3, EML4, EML5, EML6, EMP1, EMP2, EMP3, EMSY, EMX1, EMX2, EN1, EN2,
ENAH, ENAM, ENC1, ENDOD1, ENDOG, ENDOU, ENDOV, ENG, ENGASE, ENHO, ENKD1, ENKUR, ENO1, ENO2, ENO3, ENO4, ENOPH1, ENOSF1, ENOX1, ENOX2, ENPP1, ENPP2, ENPP3, ENPP4, ENPP5,
ENPP6, ENPP7, ENSA, ENTHD1, ENTPD1, ENTPD2, ENTPD3, ENTPD4, ENTPD5, ENTPD6, ENTPD7, ENTPD8, ENTR1, ENTREP1, ENTREP2, ENTREP3, ENY2, EOGT, EOLA1, EOLA2, EOMES, EP300, EP400, EP400P1, EPAS1,
EPB41, EPB41L1, EPB41L2, EPB41L3, EPB41L4A, EPB41L4B, EPB41L5, EPB42, EPC1, EPC2, EPCAM, EPCIP, EPDR1, EPG5, EPGN, EPHA1, EPHA10, EPHA2, EPHA3, EPHA4, EPHA5, EPHA6, EPHA7, EPHA8, EPHB1,
EPHB2, EPHB3, EPHB4, EPHB6, EPHX1, EPHX2, EPHX3, EPHX4, EPM2A, EPM2AIP1, EPN1, EPN2, EPN3, EPO, EPOP, EPOR, EPPIN, EPPK1, EPRS1, EPS15, EPS15L1, EPS8, EPS8L1, EPS8L2, EPS8L3,
EPSTI1, EPX, ERAL1, ERAP1, ERAP2, ERBB2, ERBB3, ERBB4, ERBIN, ERC1, ERC2, ERCC1, ERCC2, ERCC3, ERCC4, ERCC5, ERCC6, ERCC6L, ERCC6L2, ERCC8, EREG, ERF, ERFE, ERFL, ERG,
ERG28, ERGIC1, ERGIC2, ERGIC3, ERH, ERI1, ERI2, ERI3, ERICH1, ERICH2, ERICH3, ERICH5, ERICH6, ERICH6B, ERLEC1, ERLIN1, ERLIN2, ERLN, ERMAP, ERMARD, ERMN, ERMP1, ERN1, ERO1A, ERO1B,
ERP27, ERP29, ERP44, ERRFI1, ERV3-1, ERVFRD-1, ERVK3-1, ERVMER34-1, ERVW-1, ESAM, ESCO1, ESCO2, ESD, ESF1, ESM1, ESPL1, ESPN, ESPNL, ESR1, ESR2, ESRP1, ESRP2, ESRRA, ESRRB, ESRRG,
ESS2, ESYT1, ESYT2, ESYT3, ETAA1, ETF1, ETFA, ETFB, ETFBKMT, ETFDH, ETFRF1, ETHE1, ETNK1, ETNK2, ETNPPL, ETS1, ETS2, ETV1, ETV2, ETV3, ETV3L, ETV4, ETV5, ETV6, ETV7,
EVA1A, EVA1B, EVA1C, EVC, EVC2, EVI2A, EVI2B, EVI5, EVI5L, EVL, EVPL, EVPLL, EVX1, EVX2, EWSR1, EXD1, EXD2, EXD3, EXO1, EXO5, EXOC1, EXOC1L, EXOC2, EXOC3, EXOC3L1,
EXOC3L2, EXOC3L4, EXOC4, EXOC5, EXOC6, EXOC6B, EXOC7, EXOC8, EXOG, EXOSC1, EXOSC10, EXOSC2, EXOSC3, EXOSC4, EXOSC5, EXOSC6, EXOSC7, EXOSC8, EXOSC9, EXPH5, EXT1, EXT2, EXTL1, EXTL2, EXTL3,
EYA1, EYA2, EYA3, EYA4, EYS, EZH1, EZH2, EZR, F11, F11R, F12, F13A1, F2, F2R, F2RL1, F2RL2, F2RL3, F3, F5, F7, F8, FA2H, FAABTP, FAAH, FAAH2,
FAAP100, FAAP20, FAAP24, FABP12, FABP2, FABP3, FABP4, FABP5, FABP6, FABP9, FADD, FADS1, FADS2, FADS3, FADS6, FAF1, FAF2, FAH, FAHD1, FAHD2A, FAHD2B, FAIM, FAIM2, FAM107A, FAM107B,
FAM110A, FAM110B, FAM110C, FAM111A, FAM111B, FAM114A1, FAM114A2, FAM117A, FAM117B, FAM120A, FAM120A2P, FAM120AOS, FAM120B, FAM120C, FAM124A, FAM124B, FAM131A, FAM131B, FAM131C, FAM133A, FAM133B, FAM135A, FAM135B, FAM13A, FAM13B,
FAM13C, FAM149A, FAM149B1, FAM151A, FAM151B, FAM153A, FAM153B, FAM156A, FAM161A, FAM161B, FAM162A, FAM163A, FAM163B, FAM167A, FAM167B, FAM168A, FAM168B, FAM169A, FAM170A, FAM170B, FAM171A1, FAM171A2, FAM171B, FAM174A, FAM174B,
FAM174C, FAM177A1, FAM177B, FAM178B, FAM180A, FAM181A, FAM181B, FAM182B, FAM184A, FAM184B, FAM185A, FAM186A, FAM186B, FAM187A, FAM193A, FAM193B, FAM199X, FAM204A, FAM209A, FAM20A, FAM20B, FAM20C, FAM216A, FAM216B, FAM217A,
FAM217B, FAM218A, FAM219A, FAM219B, FAM220A, FAM221A, FAM221B, FAM222A, FAM222B, FAM227A, FAM227B, FAM228B, FAM229A, FAM229B, FAM234A, FAM234B, FAM237B, FAM240A, FAM240C, FAM241A, FAM241B, FAM24B, FAM25G, FAM32A, FAM3A,
FAM3B, FAM3C, FAM3D, FAM43A, FAM43B, FAM47A, FAM47C, FAM47E, FAM50A, FAM50B, FAM53A, FAM53B, FAM53C, FAM76A, FAM76B, FAM78A, FAM78B, FAM81A, FAM81B, FAM86B1, FAM86B2, FAM86C1P, FAM89A, FAM89B, FAM8A1,
FAM90A1, FAM91A1, FAM9A, FAM9B, FAM9C, FAN1, FANCA, FANCB, FANCC, FANCD2, FANCD2OS, FANCE, FANCG, FANCI, FANCL, FANCM, FANK1, FAP, FAR1, FAR2, FARP1, FARP2, FARS2, FARSA, FARSB,
FAS, FASLG, FASN, FASTK, FASTKD1, FASTKD2, FASTKD3, FASTKD4, FASTKD5, FAT1, FAT2, FAT3, FAT4, FAU, FAXC, FAXDC2, FBF1, FBH1, FBL, FBLIM1, FBLL1, FBLN1, FBLN2, FBLN5, FBLN7,
FBN1, FBN2, FBN3, FBP1, FBP2, FBRS, FBRSL1, FBXL12, FBXL13, FBXL14, FBXL15, FBXL16, FBXL17, FBXL18, FBXL19, FBXL2, FBXL20, FBXL22, FBXL3, FBXL4, FBXL5, FBXL6, FBXL7, FBXL8, FBXL9P,
FBXO10, FBXO11, FBXO15, FBXO16, FBXO17, FBXO2, FBXO21, FBXO22, FBXO24, FBXO25, FBXO27, FBXO28, FBXO3, FBXO30, FBXO31, FBXO32, FBXO33, FBXO34, FBXO36, FBXO38, FBXO39, FBXO4, FBXO40, FBXO41, FBXO42,
FBXO43, FBXO44, FBXO45, FBXO46, FBXO47, FBXO48, FBXO5, FBXO6, FBXO7, FBXO8, FBXO9, FBXW11, FBXW12, FBXW2, FBXW4, FBXW5, FBXW7, FBXW8, FBXW9, FCAMR, FCAR, FCER1A, FCER1G, FCER2, FCF1,
FCGR1A, FCGR1BP, FCGR2A, FCGR3A, FCGR3B, FCGRT, FCHO1, FCHO2, FCHSD1, FCHSD2, FCMR, FCN1, FCN3, FCRL1, FCRL2, FCRL3, FCRL4, FCRL5, FCRL6, FCRLA, FCRLB, FCSK, FDCSP, FDFT1, FDPS,
FDX1, FDX2, FDXACB1, FDXR, FECH, FEM1A, FEM1B, FEM1C, FEN1, FER, FER1L5, FER1L6, FERD3L, FERMT1, FERMT2, FERMT3, FERRY3, FES, FETUB, FEV, FEZ1, FEZ2, FEZF1, FEZF2, FFAR1,
FFAR2, FFAR3, FFAR4, FGA, FGD1, FGD2, FGD3, FGD4, FGD5, FGD6, FGF1, FGF10, FGF11, FGF12, FGF13, FGF14, FGF16, FGF17, FGF18, FGF2, FGF20, FGF21, FGF22, FGF23, FGF3,
FGF5, FGF6, FGF7, FGF8, FGF9, FGFBP1, FGFBP2, FGFBP3, FGFR1, FGFR1OP2, FGFR2, FGFR3, FGFR4, FGFRL1, FGGY, FGL1, FGL2, FGR, FH, FHAD1, FHDC1, FHIP1A, FHIP1B, FHIP2A, FHIP2B,
FHIT, FHL1, FHL2, FHL3, FHOD1, FHOD3, FIBCD1, FIBIN, FIBP, FICD, FIG4, FIGLA, FIGN, FIGNL1, FILIP1, FILIP1L, FIMP1, FIP1L1, FIRRM, FIS1, FITM1, FITM2, FIZ1, FJX1, FKBP10,
FKBP11, FKBP14, FKBP15, FKBP1A, FKBP1B, FKBP1C, FKBP2, FKBP3, FKBP4, FKBP5, FKBP6, FKBP7, FKBP8, FKBP9, FKBPL, FKRP, FKSG49, FKSG54, FKSG59, FKTN, FLACC1, FLAD1, FLCN, FLI1, FLII,
FLNA, FLNB, FLNC, FLOT1, FLOT2, FLRT1, FLRT2, FLRT3, FLT1, FLT3, FLT3LG, FLT4, FLVCR1, FLVCR2, FLYWCH1, FLYWCH2, FMC1, FMN1, FMN2, FMNL1, FMNL2, FMNL3, FMO1, FMO2, FMO4,
FMO5, FMOD, FMR1, FMR1NB, FN1, FN3K, FN3KRP, FNBP1, FNBP1L, FNBP4, FNDC1, FNDC10, FNDC11, FNDC3A, FNDC3B, FNDC4, FNDC5, FNDC7, FNDC8, FNIP1, FNIP2, FNTA, FNTB, FOCAD, FOLH1,
FOLR1, FOLR2, FOLR3, FOS, FOSB, FOSL1, FOSL2, FOXA1, FOXA2, FOXA3, FOXB1, FOXC1, FOXC2, FOXD1, FOXD2, FOXD3, FOXE1, FOXE3, FOXF1, FOXF2, FOXG1, FOXH1, FOXI1, FOXI2, FOXI3,
FOXJ1, FOXJ2, FOXJ3, FOXK1, FOXK2, FOXL1, FOXL2, FOXL2NB, FOXM1, FOXN1, FOXN2, FOXN3, FOXN4, FOXO1, FOXO3, FOXO4, FOXO6, FOXP1, FOXP2, FOXP3, FOXP4, FOXQ1, FOXR1, FOXRED1, FOXRED2,
FOXS1, FPGS, FPGT, FPR1, FPR2, FPR3, FRA10AC1, FRAS1, FRAT1, FRAT2, FREM1, FREM2, FREM3, FREY1, FRG1, FRK, FRMD1, FRMD3, FRMD4A, FRMD4B, FRMD5, FRMD6, FRMD7, FRMD8, FRMPD1,
FRMPD2, FRMPD4, FRRS1, FRS2, FRS3, FRY, FRYL, FRZB, FSAF1, FSBP, FSCN1, FSCN2, FSCN3, FSD1, FSD1L, FSD2, FSHR, FSIP1, FSIP2, FST, FSTL1, FSTL3, FSTL4, FSTL5, FTCD,
FTCDNL1, FTH1, FTHL17, FTL, FTO, FTSJ1, FTSJ3, FUBP1, FUBP3, FUCA1, FUCA2, FUNDC1, FUNDC2, FUOM, FURIN, FUS, FUT1, FUT2, FUT3, FUT4, FUT5, FUT6, FUT7, FUT8, FUT9,
FUZ, FXN, FXR1, FXR2, FXYD1, FXYD2, FXYD3, FXYD4, FXYD5, FXYD6, FXYD7, FYB1, FYB2, FYCO1, FYN, FYRD1, FYTTD1, FZD1, FZD10, FZD2, FZD3, FZD4, FZD5, FZD6, FZD7,
FZD8, FZD9, FZR1, G0S2, G2E3, G3BP1, G3BP2, G6PC1, G6PC3, G6PD, GAA, GAB1, GAB2, GAB3, GAB4, GABARAP, GABARAPL1, GABARAPL2, GABBR1, GABBR2, GABPA, GABPB1, GABPB2, GABRA1, GABRA2,
GABRA3, GABRA4, GABRA5, GABRA6, GABRB1, GABRB2, GABRB3, GABRD, GABRE, GABRG3, GABRP, GABRR2, GAD1, GAD2, GADD45A, GADD45B, GADD45G, GADD45GIP1, GADL1, GAGE13, GAK, GAL, GAL3ST1, GAL3ST2, GAL3ST4,
GALC, GALE, GALK1, GALK2, GALM, GALNS, GALNT1, GALNT10, GALNT11, GALNT12, GALNT13, GALNT14, GALNT15, GALNT16, GALNT17, GALNT18, GALNT2, GALNT3, GALNT4, GALNT5, GALNT6, GALNT7, GALNT8, GALNT9, GALNTL5,
GALNTL6, GALR1, GALR2, GALT, GAMT, GAN, GANAB, GANC, GAP43, GAPDH, GAPDHS, GAPT, GAPVD1, GAR1, GAREM1, GAREM2, GARIN1B, GARIN2, GARIN3, GARIN5A, GARIN5B, GARNL3, GARRE1, GARS1, GART,
GAS1, GAS2, GAS2L1, GAS2L2, GAS2L3, GAS6, GAS7, GASK1A, GASK1B, GATA1, GATA2, GATA3, GATA4, GATA5, GATA6, GATAD1, GATAD2A, GATAD2B, GATB, GATC, GATD1, GATD3B, GATM, GBA1, GBA2,
GBE1, GBF1, GBGT1, GBP1, GBP2, GBP3, GBP4, GBP5, GBP6, GBP7, GBX1, GBX2, GC, GCA, GCAT, GCC1, GCC2, GCDH, GCFC2, GCG, GCGR, GCH1, GCHFR, GCK, GCKR,
GCLC, GCLM, GCM1, GCM2, GCN1, GCNT1, GCNT2, GCNT3, GCNT7, GCSAM, GCSAML, GCSH, GDA, GDAP1, GDAP1L1, GDAP2, GDE1, GDF1, GDF11, GDF15, GDF2, GDF3, GDF5, GDF6, GDF7,
GDF9, GDI1, GDI2, GDNF, GDPD1, GDPD3, GDPD4, GDPD5, GDPGP1, GEM, GEMIN2, GEMIN4, GEMIN5, GEMIN6, GEMIN7, GEMIN8, GEN1, GET1, GET3, GET4, GFAP, GFER, GFI1, GFI1B, GFM1,
GFM2, GFOD1, GFOD2, GFPT1, GFPT2, GFRA1, GFRA2, GFRA3, GFRA4, GFUS, GFY, GGA1, GGA2, GGA3, GGACT, GGCT, GGCX, GGH, GGN, GGNBP2, GGPS1, GGT1, GGT2P, GGT5, GGT6,
GGT7, GGTLC1, GH1, GH2, GHDC, GHITM, GHR, GHRHR, GHRL, GID4, GID8, GIGYF1, GIGYF2, GIMAP1, GIMAP1-GIMAP5, GIMAP2, GIMAP4, GIMAP5, GIMAP6, GIMAP7, GIMAP8, GIN1, GINM1, GINS1, GINS2,
GINS3, GINS4, GIP, GIPC1, GIPC2, GIPR, GIT1, GIT2, GJA1, GJA3, GJA4, GJA5, GJB2, GJB3, GJB4, GJB5, GJB7, GJC1, GJC2, GJC3, GJD3, GJD4, GJE1, GK, GK2,
GK5, GKAP1, GKN1, GKN2, GLA, GLB1, GLB1L, GLB1L2, GLB1L3, GLCCI1, GLCE, GLDC, GLDN, GLE1, GLG1, GLI1, GLI2, GLI3, GLI4, GLIPR1, GLIPR1L1, GLIPR1L2, GLIPR2, GLIS1, GLIS2,
GLIS3, GLMN, GLMP, GLO1, GLOD4, GLP1R, GLP2R, GLRA1, GLRA2, GLRA3, GLRB, GLRX, GLRX2, GLRX3, GLRX5, GLS, GLS2, GLT1D1, GLT8D1, GLT8D2, GLTP, GLTPD2, GLUD1, GLUD2, GLUL,
GLYAT, GLYATL1, GLYATL2, GLYCTK, GLYR1, GM2A, GMCL1, GMDS, GMEB1, GMEB2, GMFB, GMFG, GMIP, GMNC, GMNN, GMPPA, GMPPB, GMPR, GMPR2, GMPS, GNA11, GNA12, GNA13, GNA14, GNA15,
GNAI1, GNAI2, GNAI3, GNAL, GNAO1, GNAQ, GNAS, GNAT1, GNAT2, GNAZ, GNB1, GNB1L, GNB2, GNB3, GNB4, GNB5, GNE, GNG10, GNG11, GNG12, GNG13, GNG2, GNG3, GNG4, GNG5,
GNG7, GNG8, GNGT1, GNGT2, GNL1, GNL2, GNL3, GNL3L, GNLY, GNMT, GNPAT, GNPDA1, GNPDA2, GNPNAT1, GNPTAB, GNPTG, GNRH1, GNRH2, GNS, GOLGA1, GOLGA2, GOLGA3, GOLGA4, GOLGA5, GOLGA6L2,
GOLGA7, GOLGA7B, GOLGA8A, GOLGA8B, GOLGA8M, GOLGA8R, GOLGB1, GOLIM4, GOLM1, GOLM2, GOLPH3, GOLPH3L, GOLT1A, GOLT1B, GON4L, GON7, GOPC, GORAB, GORASP1, GORASP2, GOSR1, GOSR2, GOT1, GOT1L1, GOT2,
GP1BA, GP1BB, GP2, GP5, GP6, GPA33, GPAA1, GPALPP1, GPAM, GPANK1, GPAT3, GPAT4, GPATCH1, GPATCH11, GPATCH2, GPATCH2L, GPATCH3, GPATCH4, GPATCH8, GPBAR1, GPBP1, GPBP1L1, GPC1, GPC2, GPC3,
GPC4, GPC5, GPC6, GPCPD1, GPD1, GPD1L, GPD2, GPER1, GPHA2, GPHN, GPHRA, GPHRB, GPI, GPIHBP1, GPKOW, GPLD1, GPM6A, GPM6B, GPN1, GPN2, GPN3, GPNMB, GPR107, GPR108, GPR12,
GPR132, GPR135, GPR137, GPR137B, GPR137C, GPR141, GPR143, GPR146, GPR148, GPR15, GPR150, GPR151, GPR152, GPR153, GPR155, GPR156, GPR157, GPR158, GPR15LG, GPR160, GPR161, GPR162, GPR17, GPR171, GPR173,
GPR176, GPR18, GPR180, GPR183, GPR19, GPR20, GPR21, GPR3, GPR32, GPR33, GPR34, GPR35, GPR37, GPR37L1, GPR39, GPR4, GPR42, GPR45, GPR50, GPR55, GPR6, GPR62, GPR63, GPR65, GPR68,
GPR75, GPR78, GPR82, GPR83, GPR84, GPR85, GPR87, GPR88, GPRASP1, GPRASP2, GPRASP3, GPRC5A, GPRC5B, GPRC5C, GPRC5D, GPRIN1, GPRIN2, GPRIN3, GPS1, GPS2, GPSM1, GPSM2, GPSM3, GPT, GPT2,
GPX1, GPX2, GPX3, GPX4, GPX7, GPX8, GRAMD1A, GRAMD1B, GRAMD1C, GRAMD2A, GRAMD2B, GRAMD4, GRAP2, GRB10, GRB14, GRB2, GRB7, GREB1, GREB1L, GREM1, GREM2, GRHL1, GRHL2, GRHL3, GRHPR,
GRIA2, GRIA3, GRIA4, GRID2, GRIFIN, GRIK1, GRIK3, GRIK4, GRIN1, GRIN2A, GRIN2B, GRIN2C, GRIN2D, GRIN3A, GRIN3B, GRINA, GRIP1, GRIP2, GRIPAP1, GRK1, GRK2, GRK3, GRK4, GRK5, GRK6,
GRK7, GRM1, GRM2, GRM4, GRM5, GRM6, GRM7, GRM8, GRN, GRPEL1, GRPEL2, GRPR, GRSF1, GRTP1, GRWD1, GSAP, GSC2, GSDMA, GSDMB, GSDMC, GSDMD, GSDME, GSE1, GSG1, GSG1L,
GSG1L2, GSK3A, GSK3B, GSKIP, GSN, GSPT1, GSPT2, GSR, GSS, GSTA3, GSTA4, GSTA5, GSTCD, GSTK1, GSTM1, GSTM2, GSTM3, GSTM4, GSTM5, GSTO1, GSTO2, GSTP1, GSTT4, GSTZ1, GSX2,
GTF2A1, GTF2A1L, GTF2A2, GTF2B, GTF2E1, GTF2E2, GTF2F1, GTF2F2, GTF2H1, GTF2H2C, GTF2H3, GTF2H4, GTF2H5, GTF2I, GTF2IRD1, GTF2IRD2B, GTF3A, GTF3C1, GTF3C2, GTF3C3, GTF3C4, GTF3C5, GTF3C6, GTPBP1, GTPBP10,
GTPBP2, GTPBP3, GTPBP4, GTPBP6, GTPBP8, GTSE1, GTSF1, GTSF1L, GUCA1A, GUCA1B, GUCA2A, GUCA2B, GUCD1, GUCY1A1, GUCY1A2, GUCY1B1, GUCY2D, GUF1, GUK1, GULP1, GUSB, GVQW3, GXYLT1, GXYLT2, GYG1,
GYPC, GYS1, GYS2, GZF1, GZMA, GZMB, GZMH, GZMM, H1-0, H1-1, H1-10, H1-2, H1-3, H1-4, H1-5, H1-6, H1-7, H1-8, H2AC1, H2AC11, H2AC12, H2AC14, H2AC18, H2AC20, H2AC21,
H2AC25, H2AC4, H2AC6, H2AC7, H2AJ, H2AP, H2AX, H2AZ1, H2AZ2, H2BC1, H2BC11, H2BC12, H2BC13, H2BC14, H2BC15, H2BC17, H2BC18, H2BC21, H2BC26, H2BC3, H2BC4, H2BC5, H2BC9, H2BW1, H2BW2,
H3-3A, H3-4, H3-5, H3C1, H3C15, H4C1, H4C7, H6PD, HAAO, HABP2, HABP4, HACD1, HACD2, HACD3, HACD4, HACE1, HACL1, HACL2, HADH, HADHA, HADHB, HAGH, HAGHL, HAL, HAMP,
HAND1, HAND2, HAO2, HAP1, HAPLN1, HAPLN2, HAPLN3, HAPLN4, HAPSTR1, HARBI1, HARS1, HARS2, HAS1, HAS2, HAS3, HASPIN, HAT1, HAUS1, HAUS2, HAUS3, HAUS4, HAUS5, HAUS6, HAUS7, HAUS8,
HAVCR1, HAVCR2, HAX1, HBA1, HBB, HBE1, HBEGF, HBG1, HBG2, HBM, HBP1, HBQ1, HBS1L, HCAR1, HCAR2, HCAR3, HCCS, HCFC1, HCFC1R1, HCFC2, HCK, HCLS1, HCN1, HCN2, HCN3,
HCRT, HCRTR1, HCRTR2, HCST, HDAC1, HDAC10, HDAC11, HDAC2, HDAC3, HDAC4, HDAC5, HDAC6, HDAC7, HDAC8, HDAC9, HDC, HDDC2, HDDC3, HDGF, HDGFL1, HDGFL2, HDGFL3, HDHD2, HDHD3, HDHD5,
HDIP1, HDLBP, HDX, HEATR1, HEATR3, HEATR4, HEATR5A, HEATR5B, HEATR6, HEATR9, HEBP1, HEBP2, HECA, HECTD1, HECTD2, HECTD3, HECTD4, HECW1, HECW2, HEG1, HELB, HELLS, HELQ, HELZ, HELZ2,
HEMGN, HEMK1, HEMK2, HENMT1, HEPACAM, HEPH, HEPHL1, HERC1, HERC2, HERC3, HERC4, HERC5, HERC6, HERPUD1, HERPUD2, HES1, HES2, HES3, HES4, HES6, HES7, HESX1, HEXA, HEXB, HEXD,
HEXIM1, HEXIM2, HEY1, HEY2, HEYL, HFE, HFM1, HGD, HGF, HGFAC, HGH1, HGS, HGSNAT, HHAT, HHATL, HHEX, HHIP, HHIPL1, HHIPL2, HHLA1, HHLA2, HIBADH, HIBCH, HIC1, HID1,
HIF1A, HIF1AN, HIF3A, HIGD1A, HIGD1B, HIGD1C, HIGD2A, HIGD2B, HIKESHI, HILPDA, HINFP, HINT1, HINT2, HINT3, HIP1, HIP1R, HIPK1, HIPK2, HIPK3, HIRA, HIRIP3, HIVEP1, HIVEP2, HIVEP3, HJURP,
HJV, HK1, HK2, HK3, HKDC1, HLA-A, HLA-B, HLA-C, HLA-DMA, HLA-DMB, HLA-DOA, HLA-DOB, HLA-DPA1, HLA-DPB1, HLA-DQA1, HLA-DQA2, HLA-DQB2, HLA-DRA, HLA-DRB1, HLA-DRB5, HLA-F, HLCS, HLF, HLTF, HLX,
HM13, HMBOX1, HMBS, HMCES, HMCN1, HMCN2, HMG20A, HMG20B, HMGA1, HMGA2, HMGB1, HMGB2, HMGB3, HMGB4, HMGCL, HMGCLL1, HMGCR, HMGCS1, HMGCS2, HMGN1, HMGN2, HMGN3, HMGN4, HMGN5, HMGXB3,
HMGXB4, HMHB1, HMMR, HMOX1, HMOX2, HMSD, HMX1, HMX2, HMX3, HNF1A, HNF1B, HNF4A, HNF4G, HNMT, HNRNPA0, HNRNPA1, HNRNPA2B1, HNRNPA3, HNRNPAB, HNRNPC, HNRNPD, HNRNPDL, HNRNPF, HNRNPH1, HNRNPH2,
HNRNPH3, HNRNPK, HNRNPL, HNRNPLL, HNRNPM, HNRNPR, HNRNPU, HNRNPUL1, HNRNPUL2, HNRNPUL2-BSCL2, HOGA1, HOMER1, HOMER2, HOMER3, HOMEZ, HOOK1, HOOK2, HOOK3, HOPX, HORMAD1, HORMAD2, HOXA1, HOXA10, HOXA11, HOXA13,
HOXA2, HOXA3, HOXA4, HOXA5, HOXA6, HOXA7, HOXA9, HOXB13, HOXB2, HOXB3, HOXB4, HOXB5, HOXB6, HOXB7, HOXB8, HOXB9, HOXC10, HOXC11, HOXC12, HOXC13, HOXC4, HOXC5, HOXC6, HOXC8, HOXC9,
HOXD1, HOXD10, HOXD11, HOXD12, HOXD13, HOXD3, HOXD4, HOXD8, HOXD9, HP, HP1BP3, HPCA, HPCAL1, HPCAL4, HPD, HPDL, HPF1, HPGD, HPN, HPR, HPRT1, HPS1, HPS3, HPS4, HPS5,
HPS6, HPSE, HPSE2, HPX, HR, HRAS, HRC, HRCT1, HRG, HRH1, HRH2, HRH3, HRH4, HRK, HROB, HS1BP3, HS2ST1, HS3ST1, HS3ST2, HS3ST3B1, HS3ST5, HS3ST6, HS6ST1, HS6ST2, HS6ST3,
HSBP1, HSBP1L1, HSCB, HSD11B1, HSD11B1L, HSD11B2, HSD17B1, HSD17B10, HSD17B11, HSD17B12, HSD17B14, HSD17B2, HSD17B3, HSD17B4, HSD17B6, HSD17B7, HSD17B8, HSD3B1, HSD3B2, HSD3B7, HSDL1, HSDL2, HSF1, HSF2, HSF2BP,
HSF4, HSH2D, HSP90AA1, HSP90AB1, HSP90B1, HSPA12A, HSPA13, HSPA14, HSPA1A, HSPA1B, HSPA1L, HSPA2, HSPA4, HSPA4L, HSPA5, HSPA6, HSPA8, HSPA9, HSPB1, HSPB2, HSPB2-C11orf52, HSPB3, HSPB6, HSPB8, HSPB9,
HSPBAP1, HSPBP1, HSPD1, HSPE1, HSPE1-MOB4, HSPG2, HSPH1, HTATIP2, HTATSF1, HTD2, HTR1A, HTR1B, HTR1D, HTR2A, HTR2B, HTR3A, HTR3D, HTR3E, HTR4, HTR5A, HTR6, HTR7, HTRA1, HTRA2, HTRA3,
HTRA4, HTT, HUNK, HUS1, HUS1B, HUWE1, HVCN1, HYAL1, HYAL2, HYAL3, HYAL4, HYCC1, HYCC2, HYDIN, HYI, HYKK, HYLS1, HYOU1, HYPK, IAH1, IARS1, IARS2, IBA57, IBSP, IBTK,
ICA1, ICA1L, ICAM1, ICAM2, ICAM3, ICAM4, ICAM5, ICE1, ICE2, ICMT, ICOS, ID1, ID2, ID3, ID4, IDE, IDH1, IDH2, IDH3A, IDH3B, IDH3G, IDI1, IDNK, IDO1, IDO2,
IDS, IDUA, IER2, IER3, IER3IP1, IER5, IER5L, IFFO1, IFFO2, IFI16, IFI27, IFI27L1, IFI27L2, IFI30, IFI35, IFI44, IFI44L, IFI6, IFIH1, IFIT1, IFIT2, IFIT3, IFIT5, IFITM1, IFITM10,
IFITM2, IFITM3, IFITM5, IFNA1, IFNA14, IFNA2, IFNA5, IFNA6, IFNA8, IFNAR1, IFNAR2, IFNB1, IFNG, IFNGR1, IFNGR2, IFNL1, IFNL4, IFNLR1, IFRD1, IFRD2, IFT122, IFT140, IFT172, IFT20, IFT22,
IFT25, IFT27, IFT38, IFT43, IFT46, IFT52, IFT54, IFT56, IFT57, IFT70A, IFT70B, IFT74, IFT80, IFT81, IFT88, IFTAP, IGBP1, IGDCC3, IGDCC4, IGF1, IGF1R, IGF2, IGF2BP1, IGF2BP2, IGF2BP3,
IGF2R, IGFALS, IGFBP1, IGFBP2, IGFBP3, IGFBP4, IGFBP5, IGFBP6, IGFBP7, IGFL2, IGFL3, IGFL4, IGFLR1, IGFN1, IGHA1, IGHA2, IGHD3-10, IGHD3-3, IGHD3-9, IGHD5-12, IGHD6-13, IGHD6-19, IGHJ1, IGHJ2, IGHJ6,
IGHM, IGHMBP2, IGHV1-24, IGHV1-3, IGHV1-46, IGHV2-5, IGHV3-11, IGHV3-13, IGHV3-16, IGHV3-21, IGHV3-23, IGHV3-35, IGHV3-64, IGHV3-72, IGHV3-73, IGHV5-51, IGHV6-1, IGHV7-81, IGKC, IGKJ4, IGKJ5, IGKV1-8, IGKV1D-43, IGKV1D-8, IGKV1OR2-108,
IGKV2-30, IGKV2D-30, IGKV2D-40, IGKV3-20, IGKV4-1, IGLC1, IGLJ1, IGLJ3, IGLJ4, IGLJ5, IGLJ6, IGLL1, IGLON5, IGLV1-36, IGLV1-44, IGLV1-47, IGLV1-51, IGLV10-54, IGLV11-55, IGLV2-33, IGLV2-8, IGLV3-19, IGLV3-21, IGLV3-22, IGLV3-25,
IGLV3-32, IGLV4-3, IGLV4-60, IGLV4-69, IGLV5-37, IGLV5-52, IGLV6-57, IGLV7-43, IGLV7-46, IGLV8-61, IGLV9-49, IGSF1, IGSF10, IGSF11, IGSF21, IGSF22, IGSF23, IGSF3, IGSF5, IGSF6, IGSF8, IGSF9, IGSF9B, IHO1, IK,
IKBIP, IKBKB, IKBKE, IKBKG, IKZF1, IKZF2, IKZF3, IKZF4, IKZF5, IL10, IL10RA, IL10RB, IL11, IL11RA, IL12A, IL12B, IL12RB1, IL12RB2, IL13, IL13RA1, IL15, IL15RA, IL16, IL17A, IL17B,
IL17C, IL17D, IL17F, IL17RA, IL17RB, IL17RC, IL17RD, IL17RE, IL17REL, IL18, IL18BP, IL18R1, IL18RAP, IL19, IL1A, IL1B, IL1R1, IL1R2, IL1RAP, IL1RAPL1, IL1RAPL2, IL1RN, IL2, IL20, IL20RA,
IL20RB, IL21, IL21R, IL22RA1, IL23A, IL23R, IL24, IL25, IL27, IL27RA, IL2RA, IL2RB, IL2RG, IL31RA, IL32, IL33, IL33R, IL34, IL36G, IL36R, IL36RN, IL37, IL38, IL3RA, IL4,
IL40, IL4I1, IL4R, IL5, IL5RA, IL6, IL6R, IL6ST, IL7, IL7R, IL9, IL9R, ILDR1, ILDR2, ILF2, ILF3, ILK, ILKAP, ILRUN, IMMP1L, IMMP2L, IMMT, IMP3, IMP4, IMPA1,
IMPA2, IMPACT, IMPDH1, IMPDH2, IMPG1, INA, INAFM1, INAFM2, INAVA, INCA1, INCENP, INF2, ING1, ING2, ING3, ING4, ING5, INHA, INHBA, INHBB, INHBC, INHBE, INIP, INKA1, INKA2,
INMT, INMT-MINDY4, INO80, INO80B, INO80B-WBP1, INO80C, INO80D, INO80E, INPP1, INPP4A, INPP4B, INPP5A, INPP5B, INPP5D, INPP5E, INPP5F, INPP5J, INPP5K, INPPL1, INS, INS-IGF2, INSIG1, INSIG2, INSL3, INSL4,
INSL5, INSL6, INSM1, INSM2, INSR, INSRR, INSYN1, INSYN2A, INSYN2B, INTS1, INTS10, INTS11, INTS12, INTS13, INTS14, INTS15, INTS2, INTS3, INTS4, INTS5, INTS6, INTS6L, INTS7, INTS8, INTS9,
INTU, INVS, IP6K1, IP6K2, IP6K3, IPCEF1, IPMK, IPO11, IPO13, IPO4, IPO5, IPO7, IPO8, IPO9, IPPK, IQANK1, IQCB1, IQCC, IQCE, IQCF2, IQCF3, IQCF5, IQCH, IQCK, IQCM

Transcription factor: RELA (RELA proto-oncogene, NF-kB subunit)
